Organism: Homo sapiens
Source: Enrichr library HuBMAP ASCT plus B augmented w RNAseq Coexpression
Set type: marker genes of a cell type
Resource: https://hubmapconsortium.github.io/ccf-asct-reporter/

Genes (102):
IL2RG VNN2 CD79B CSF2RB ITGAX CLEC17A ARHGAP9 LTB SLAMF1 STAP1 TYROBP GPR65 PILRA LILRB2 MS4A1 FCRL3 SELL TLR7 LSP1 IGHD TRAF3IP3 FGD2 BCL6 IL16 BTK
TAGAP MNDA BIN2 CD52 CD22 NCKAP1L CYTH4 EVI2B ITGAL SASH3 CYBB CTSS TBC1D10C SIGLEC10 CD86 SLAMF6 CCL4 NCF1B MYO1G DPEP2 NAPSB ITGB2 CD37 GAPT LY86
CD53 LILRA4 RNASE6 PTPRC TNFSF8 IGHM WAS IL10RA SPI1 FCGR2B HCK IRF8 NCF1C TLR10 SP140 RASAL3 ALOX5AP NCF1 WDFY4 LILRA1 HVCN1 CD19 TCL1A FGR ARHGAP30
CD1C CD83 CD79A TLR8 S1PR4 SNX20 MS4A14 PARVG MPEG1 TBX21 FCER2 CD48 P2RY10 CCR7 LILRB1 JAML CYTIP FCRL1 PLEK BCL2A1 IGKC CD180 PIK3R5 CD300A LAPTM5
CLECL1 NCF4

Gene set: Centrocyte (id:115)
